Disease: von Willebrand's disease 2
Species: Mus musculus
Database: Rat Genome Database disease ontology annotations
Description: A von Willebrand's disease characterized by qualitative but not quantitative abnormalities of the VWF protein that has material basis in mutation in the VWF gene which maps to chromosome 12p13.
Identifier: DOID:0060574
Synonyms: type IIA von Willebrand disease; Type IIB von Willebrand Disease; Type IIM von Willebrand Disease; Type IIN von Willebrand Disease; Type II von Willebrand Disease; Von Willebrand disease II
Parent terms: is a von Willebrand's disease
Evidence codes: IAGP association of genotype and phenotype; IMP mutant phenotype; ISO sequence orthology

Genes annotated directly (3):
- Itga2 (integrin alpha 2): severity, ISO PMID:16409463
- F8 (coagulation factor VIII): ISO PMID:16409463
- Vwf (Von Willebrand factor): IAGP from MouseDO; IMP PMID:20200350; ISO from CTD; 6 more | treatment, ISO PMID:20589313

Shown not to apply (1):
- Itga2b (integrin alpha 2b): no association, ISO PMID:16409463
